Organism: Mus musculus
Source: miEAA, miRPathDB GO Biological process mature

microRNAs (6):
- mmu-miR-151-3p
- mmu-miR-1905
- mmu-miR-1a-3p
- mmu-miR-206-3p
- mmu-miR-378b
- mmu-miR-463-3p

microRNA set: regulation of protein kinase B signaling
